PDE6D (Homo sapiens): relations recorded in MSigDB transcription factor motif sets

PDE6D has its expression controlled by AR; CDX2; FOXF2; GTF3A; HSF1; HSF2; MEF2A; NR3C1; RFX1; SP1; STAT1; STAT4.